# WHIM syndrome 1

Organism: Rattus norvegicus
Source: Rat Genome Database disease ontology annotations
Evidence codes: ISO sequence orthology; ISS sequence or structural similarity

An immunodeficiency disease that is characterized by neutropenia, hypogammaglobulinemia, and extensive human papillomavirus infection and that has material basis in heterozygous mutation in the CXCR4 gene on chromosome 2q22.

Genes annotated directly (1):
- Cxcr4 (C-X-C motif chemokine receptor 4): ISO from OMIM; ISO from ClinVar PMID:12692554; ISO PMID:12692554; 2 more

Identifier: DOID:0060591
Synonyms: CXCR4-RELATED CONDITION; warts, hypogammaglobulinemia, infections, and myelokathexis syndrome 1; WHIMS1
Parent terms: is a autosomal dominant disease; is a skin papilloma; is a WHIM Syndrome
